Organism: Saccharomyces cerevisiae S288C
Source: Saccharomyces Genome Database phenotype annotations

Genes whose perturbation gives this phenotype (26):
- PER1 (Per1p): null, systematic mutation set PMID:23378416
- YBL062W: null, systematic mutation set PMID:23378416
- CHS7 (Chs7p): null, systematic mutation set PMID:23378416
- FKS1 (1,3-beta-D-glucan synthase): null, systematic mutation set PMID:23378416
- ELO3 (fatty acid elongase ELO3): null, systematic mutation set PMID:23378416
- SKT5 (Skt5p): null, systematic mutation set PMID:23378416
- BEM1 (phosphatidylinositol-3-phosphate-binding protein BEM1): null, systematic mutation set PMID:23378416
- CHS3 (chitin synthase CHS3): null, systematic mutation set PMID:23378416
- RGL1 (Rgl1p): null, systematic mutation set PMID:23378416
- AIM44 (Aim44p): null, systematic mutation set PMID:23378416
- DRS2 (aminophospholipid-translocating P4-type ATPase DRS2): null, systematic mutation set PMID:23378416
- SWI4 (SBF complex DNA-binding subunit SWI4): null, systematic mutation set PMID:23378416
- SWI5 (DNA-binding transcription factor SWI5): null, systematic mutation set PMID:23378416
- SLT2 (mitogen-activated serine/threonine-protein kinase SLT2): null, systematic mutation set PMID:23378416
- CHS6 (Chs6p): null, systematic mutation set PMID:23378416
- YPK1 (serine/threonine protein kinase YPK1): null, systematic mutation set PMID:23378416
- TAT1 (amino acid transporter TAT1): null, systematic mutation set PMID:23378416
- BST1 (Bst1p): null, systematic mutation set PMID:23378416
- MNN11 (alpha-1,6-mannosyltransferase): null, systematic mutation set PMID:23378416
- PFA4 (palmitoyltransferase PFA4): null, systematic mutation set PMID:23378416
- CSG2 (mannosylinositol phosphorylceramide synthase regulatory subunit): null, systematic mutation set PMID:23378416
- SUR1 (mannosylinositol phosphorylceramide synthase catalytic subunit SUR1): null, systematic mutation set PMID:23378416
- TUS1 (Rho family guanine nucleotide exchange factor TUS1): null, systematic mutation set PMID:23378416
- YGR228W: null, systematic mutation set PMID:23378416
- BCK1 (mitogen-activated protein kinase kinase kinase BCK1): null, systematic mutation set PMID:23378416
- ROM2 (Rho family guanine nucleotide exchange factor ROM2): null, systematic mutation set PMID:23378416

Phenotype: resistance to chemicals: decreased (aminocandin | colistin)
Parent terms: is a resistance to chemicals: decreased
